Cell type: Macrophage, Skin, Cutaneous T cell lymphoma
Species: Homo sapiens
Database: CellMarker 2.0
Cell Ontology: CL:0000235
Papers: Immune cell topography predicts response to PD-1 blockade in cutaneous T cell lymphoma. Nature communications 2021 (PMID 34795254)
Tissue: Skin
Condition: Cutaneous T cell lymphoma

Marker genes (1):
- CD68 (CD68 molecule): experiment (PMID 34795254)
